Relations of Homo sapiens XPNPEP2 in curated interaction databases, through Pathway Commons

XPNPEP2 interacts with H1-5 (IntAct/BioGRID) [PMID 30021884]; PXN (BioGRID) [PMID 12611588].